Bupivacaine Action Pathway
Mus musculus, SMPDB, Enrichment Map gene sets

Identifier: SMP0000393
Note: members projected from human orthologs

Genes (25):
- Adra1a (adrenergic receptor, alpha 1a)
- Atp1a1 (ATPase, Na+/K+ transporting, alpha 1 polypeptide)
- Atp1a2 (ATPase, Na+/K+ transporting, alpha 2 polypeptide)
- Atp1a3 (ATPase, Na+/K+ transporting, alpha 3 polypeptide)
- Atp1b1 (ATPase, Na+/K+ transporting, beta 1 polypeptide)
- Atp1b2 (ATPase, Na+/K+ transporting, beta 2 polypeptide)
- Atp1b3 (ATPase, Na+/K+ transporting, beta 3 polypeptide)
- Cacna1a (calcium channel, voltage-dependent, P/Q type, alpha 1A subunit)
- Cacna2d2 (calcium channel, voltage-dependent, alpha 2/delta subunit 2)
- Cacnb1 (calcium channel, voltage-dependent, beta 1 subunit)
- Chrna4 (cholinergic receptor, nicotinic, alpha polypeptide 4)
- Chrnb2 (cholinergic receptor nicotinic beta 2 subunit)
- Drd1 (dopamine receptor D1)
- Grin1 (glutamate receptor, ionotropic, NMDA1 (zeta 1))
- Grin2a (glutamate receptor, ionotropic, NMDA2A (epsilon 1))
- Htr1a (5-hydroxytryptamine (serotonin) receptor 1A)
- Kcnd2 (potassium voltage-gated channel, Shal-related family, member 2)
- Oprm1 (opioid receptor, mu 1)
- Pcsk2 (proprotein convertase subtilisin/kexin type 2)
- Pomc (pro-opiomelanocortin-alpha)
- Scn10a (sodium channel, voltage-gated, type X, alpha)
- Scn1b (sodium channel, voltage-gated, type I, beta)
- Slc6a2 (solute carrier family 6 (neurotransmitter transporter, noradrenalin), member 2)
- Slc6a3 (solute carrier family 6 (neurotransmitter transporter, dopamine), member 3)
- Slc6a4 (solute carrier family 6 (neurotransmitter transporter, serotonin), member 4)
